GO term: hematopoietic stem cell proliferation
Species: Homo sapiens
Database: Gene Ontology annotations
Description: The expansion of a hematopoietic stem cell population by cell division. A hematopoietic stem cell is a stem cell from which all cells of the lymphoid and myeloid lineages develop.
Identifier: GO:0071425
Synonyms: hemopoietic stem cell proliferation
Parent terms: is a stem cell proliferation; part of hemopoiesis
Aspect: biological process
Evidence codes: IDA direct assay; IEA electronic annotation; IMP mutant phenotype; ISS sequence or structural similarity; TAS traceable author statement

Genes annotated directly (12):
- WNT10B (Wnt family member 10B): involved in, IDA PMID:9787155
- MECOM (MDS1 and EVI1 complex locus): involved in, ISS
- YTHDF2 (YTH N6-methyladenosine RNA binding protein F2): involved in, ISS; IEA
- SFRP2 (secreted frizzled related protein 2): involved in, ISS; IEA
- ARIH2 (ariadne RBR E3 ubiquitin protein ligase 2): involved in, IDA PMID:16118314; IDA PMID:19340006
- CD34 (CD34 molecule): involved in, IMP PMID:21873977
- ANG (angiogenin): involved in, IDA PMID:27518564
- ETV6 (ETS variant transcription factor 6): involved in, IMP PMID:25581430
- WNT5A (Wnt family member 5A): involved in, IDA PMID:9787155
- YJEFN3 (YjeF N-terminal domain containing 3): involved in, ISS
- WNT2B (Wnt family member 2B): involved in, IDA PMID:9787155
- RUNX1 (RUNX family transcription factor 1): involved in, TAS PMID:21873977
